4-hydroxythreonine-4-phosphate dehydrogenase activity
Escherichia coli K-12, Gene Ontology annotations

Catalysis of the reaction: 4-(phosphooxy)-L-threonine + NAD+ = 3-amino-2-oxopropyl phosphate + CO2 + NADH.

Identifier: GO:0050570
Parent terms: is a oxidoreductase activity, acting on the CH-OH group of donors, NAD or NADP as acceptor
Aspect: molecular function
Evidence codes: IBA biological aspect of ancestor; IDA direct assay; IEA electronic annotation

Genes annotated directly (1):
- pdxA (4-hydroxythreonine-4-phosphate dehydrogenase): enables, IDA PMID:15026039; IEA; IBA
